Organism: Homo sapiens
Source: Probes & Drugs

Targets (8):
- GRIN2B (glutamate ionotropic receptor NMDA type subunit 2B): biochemical pActivity 4.89
- GRIN2A (glutamate ionotropic receptor NMDA type subunit 2A): biochemical pActivity 4.89
- GRIN3A (glutamate ionotropic receptor NMDA type subunit 3A): biochemical pActivity 4.89
- TSHR (thyroid stimulating hormone receptor): biochemical pActivity 7.1
- GRIN2D (glutamate ionotropic receptor NMDA type subunit 2D): biochemical pActivity 4.89
- GRIN2C (glutamate ionotropic receptor NMDA type subunit 2C): biochemical pActivity 4.89
- GRIN3B (glutamate ionotropic receptor NMDA type subunit 3B): biochemical pActivity 4.89
- GRIN1 (glutamate ionotropic receptor NMDA type subunit 1): biochemical pActivity 4.89

Compound: D-2-Aminoadipic acid
